Organism: Danio rerio
Source: Gene Ontology annotations
Aspect: biological process
Evidence codes: IGI genetic interaction; IMP mutant phenotype

Genes annotated directly (2):
- slc4a3 (solute carrier family 4 member 3): acts upstream of or within, IMP PMID:29167417
- kcnq1.1 (potassium voltage-gated channel subfamily Q member 1, tandem duplicate 1): acts upstream of or within, IGI with ZFIN:ZDB-GENE-141104-1 PMID:30116893

Further genes annotated to more specific terms (1):
- kcne4 (potassium voltage-gated channel subfamily E regulatory subunit 4)

GO term: cardiac muscle cell action potential
An action potential that occurs in a cardiac muscle cell.
Identifier: GO:0086001
Parent terms: is a action potential
Child terms with annotated genes: cardiac muscle cell action potential involved in contraction (1); membrane repolarization during cardiac muscle cell action potential (1)
